# DL-erythro-Dihydrosphingosine

Organism: Homo sapiens
Source: Probes & Drugs

Targets (12):
- BLM (BLM RecQ like helicase): biochemical pActivity 4.3
- CHRM1 (cholinergic receptor muscarinic 1): biochemical pActivity 5.05
- CYP2D6 (cytochrome P450 family 2 subfamily D member 6 (gene/pseudogene)): biochemical pActivity 4.9
- FFP: biochemical pActivity 4.15
- FTL (ferritin light chain): biochemical pActivity 4.5
- GMNN (geminin DNA replication inhibitor): biochemical pActivity 4.9
- LMNA (lamin A/C): biochemical pActivity 4.9
- MTOR (mechanistic target of rapamycin kinase): cellular pActivity 4.68
- NFO: biochemical pActivity 4.5
- POLB (DNA polymerase beta): biochemical pActivity 4.4
- RORC (RAR related orphan receptor C): biochemical pActivity 4.53
- THPO (thrombopoietin): biochemical pActivity 4.9
